Organism: Mus musculus
Source: DIANA-TarBase v9

Targets supported by HITS-CLIP (280):
Ablim1, Acadvl, Acin1, Acss2, Actn3, Adam17, Adgrl1, Afdn, Ahcyl1, Aifm1, Ank2, Anp32e, Apc, Apob, Appbp2, Arfgef1, Arhgap5, Ark2n, Arl8b, Arpc4, Atad2b, Atf7ip, Atg9a, Atp8a1, Atp8b2,
Atr, Atxn2l, Bag4, BC031181, Bcl7a, Bcl9l, Bclaf1, Birc6, Bpnt2, Brd7, Cacna2d1, Capn7, Ccdc71l, Ccnt2, Cdc23, Cdk14, Cdk6, Cdkn1b, Celf1, Celf2, Chic1, Chmp4b, Chtop, Cltc, Cndp2,
Cnn3, Cog3, Cpd, Cpe, Creld1, Crybg1, Csde1, Cul1, Cxcl12, Cyp1b1, Dcn, Dst, Dusp6, Dync1li1, Dzip3, Edem3, Eif2b3, Eif4a2, Eloa, Eloc, Emc1, Eml4, Entpd5, Erbb3, Exoc2,
Fbxw7, Fgg, Fip1l1, Fosl2, Foxo3, Fubp1, Gan, Gbf1, Gid4, Got2, Grem2, Gskip, Gys2, Hba-a2, Hdlbp, Hmga2, Hnrnpk, Hnrnpr, Hoxc11, Hp1bp3, Hspa2, Hspa4, Hspb2, Hspe1, Idh3g,
Iffo2, Igdcc4, Immt, Inpp4a, Ints11, Iqgap1, Irs1, Itga7, Itm2b, Itprid2, Itsn2, Ivns1abp, Jade1, Jun, Kcnj2, Kirrel1, Klhl24, Kmt2c, Kmt2d, Kmt2e, Kpna4, Larp4b, Lipa, Lmo4, Lpar6,
Lrp1, Lrrk2, Maoa, Map4k4, Mark3, Mbtps2, Mcl1, Mdn1, Med23, Midn, Mkln1, Mob2, Mphosph8, Mtch2, Myadm, Myc, Mycl, Myh8, Myo1c, Naa25, Naca, Neo1, Nfia, Nfkb1, Nol6,
Nono, Npepps, Nploc4, Osbpl1a, Osbpl8, Osmr, Otud5, P2rx4, Pard3, Patz1, Paxbp1, Pbdc1, Pcca, Pcyt2, Peg10, Pex13, Phyhd1, Picalm, Pitpna, Plcb4, Plekha3, Pls3, Ppfibp1, Ppip5k2, Ppp3ca,
Ppp3cc, Ppp4r3a, Prag1, Prpf4b, Prtg, Prune2, Psd3, Psmb5, Psme4, Pten, Ptprf, Pum1, Pum2, Pxdn, Ranbp2, Rangap1, Rap1b, Rap2a, Rapgefl1, Rara, Rb1cc1, Rbm4, Rbms1, Rcc2, Rhoq,
Rif1, Rock1, Rock2, Rtn3, Ryk, Sbno1, Sec24a, Sec24c, Septin2, Sgpp1, Sh3kbp1, Shprh, Slc20a2, Slc30a1, Slc30a9, Slc35e1, Slc6a6, Slmap, Smad5, Smarcad1, Snx13, Sptbn1, Srrm1, Srsf11, St8sia2,
Stag2, Swt1, Sympk, Tab2, Taf15, Taok1, Tardbp, Tbl1xr1, Tcerg1, Tex264, Tgfbi, Tmem170b, Tmem50b, Tmem65, Top1, Tril, Trpm7, Trrap, Ttc39a, Txnrd1, Ube2d3, Ube3a, Ube3c, Ubfd1, Ubr4,
Usp15, Usp34, Usp47, Usp9x, Vav2, Vgll4, Vps53, Washc5, Wee1, Wnk1, Wsb1, Wtap, Xpot, Yod1, Ythdf3, Zbtb43, Zc3h12c, Zc3h14, Zfp280b, Zfp281, Zfp292, Zfp367, Zfp512b, Zfp664, Zfp703,
Zfp715, Zfr, Zfta, Zkscan1, Zranb2

Targets supported by HITS-CLIP, qCLASH (1):
- Kif2a (kinesin family member 2A)

Targets supported by qCLASH (9):
6030458C11Rik, Cd74, Cdk13, Dvl2, Ndor1, Secisbp2, Siah2, Tmem38b, Usp14

microRNA: mmu-miR-500-3p
